Organism: Homo sapiens
Source: Harmonizome dataset HPO Gene-Disease Associations
Set type: phenotype
Association: gene-phenotype associations by mapping disease genes to disease phenotypes
Measurement: association by data aggregation

Genes (64):
ABCB6, ABCC6, ACP5, ADAR, AKT1, ATP2A2, BRAF, COL3A1, CTC1, CYBA, CYBB, DKC1, ELOVL4, GABRD, GJB2, GJB3, GJB4, GJB6, GNAQ, GNAS, HLA-B, HLA-DQB1, HLA-DRB1, IGHV4-34, INSR,
KCNAB2, KIT, KITLG, KLLN, MITF, MLH1, MMP2, MSH2, MSH6, MVK, NCF1, NCF2, NCF4, NHP2, NOD2, NOP10, PIK3CA, PMS2, PORCN, PRDM16, PTEN, RAF1, RTEL1, SDHB, SDHC,
SDHD, SKI, SMARCAL1, SNAI2, STK11, TERC, TERT, TINF2, TNFRSF1A, TSC1, TSC2, TYR, USB1, WRAP53

Gene set: hypermelanotic macule
A hyperpigmented circumscribed area of change in normal skin color without elevation or depression of any size. (Human Phenotype Ontology, HP_0001034)
Link: http://compbio.charite.de/hpoweb/showterm?id=HP:0001034
